Organism: Homo sapiens
Source: Enrichr library Rare Diseases AutoRIF Gene Lists
Set type: genes associated with a disease
Resource: https://amp.pharm.mssm.edu/geneshot/

Genes (13):
- BAP1 (BRCA1 associated deubiquitinase 1)
- EIF1AX (eukaryotic translation initiation factor 1A X-linked)
- FABP4 (fatty acid binding protein 4)
- FABP5 (fatty acid binding protein 5)
- GNA11 (G protein subunit alpha 11)
- GNAQ (G protein subunit alpha q)
- GSR (glutathione-disulfide reductase)
- HEY1 (hes related family bHLH transcription factor with YRPW motif 1)
- MYH3 (myosin heavy chain 3)
- SF3B1 (splicing factor 3b subunit 1)
- TNNI2 (troponin I2, fast skeletal type)
- TNNT3 (troponin T3, fast skeletal type)
- TPM2 (tropomyosin 2)

Gene set: Chromosome 8 monosomy 8q
